# dCTP (HMDB00998)

Organism: Homo sapiens
Source: Enrichr library HMDB Metabolites
Set type: enzymes and proteins linked to a metabolite
Resource: http://www.hmdb.ca/downloads

Genes (26):
- NME2 (NME/NM23 nucleoside diphosphate kinase 2)
- MYBBP1A (MYB binding protein 1a)
- TENT4A (terminal nucleotidyltransferase 4A)
- POLG (DNA polymerase gamma, catalytic subunit)
- POLL (DNA polymerase lambda)
- POLH (DNA polymerase eta)
- POLI (DNA polymerase iota)
- POLB (DNA polymerase beta)
- POLE (DNA polymerase epsilon, catalytic subunit)
- POLD3 (DNA polymerase delta 3, accessory subunit)
- POLQ (DNA polymerase theta)
- POLK (DNA polymerase kappa)
- POLE3 (DNA polymerase epsilon 3, accessory subunit)
- NME6 (NME/NM23 nucleoside diphosphate kinase 6)
- POLA1 (DNA polymerase alpha 1, catalytic subunit)
- NME4 (NME/NM23 nucleoside diphosphate kinase 4)
- UCK1 (uridine-cytidine kinase 1)
- UCKL1 (uridine-cytidine kinase 1 like 1)
- UCK2 (uridine-cytidine kinase 2)
- NME1 (NME/NM23 nucleoside diphosphate kinase 1)
- POLE2 (DNA polymerase epsilon 2, accessory subunit)
- REV3L (REV3 like, DNA directed polymerase zeta catalytic subunit)
- NME7 (NME/NM23 family member 7)
- POLE4 (DNA polymerase epsilon 4, accessory subunit)
- POLD1 (DNA polymerase delta 1, catalytic subunit)
- POLM (DNA polymerase mu)
